# Taurine dioxygenase complex

Organism: Homo sapiens
Source: Enrichr library Jensen COMPARTMENTS
Set type: proteins located in a subcellular compartment
Resource: http://compartments.jensenlab.org/

Genes (33):
ASPH, ATN1, CA1, CASP8, CDON, CHRNA4, CLPS, CNGB1, CTSK, FKBP4, GJC1, GRB14, GRIK2, GRK1, HIP1, KANTR, KLHL40, MALAT1, MAPT, MGAM, MT-CO2, NAV1, NOG, PNLIP, PRPH2,
RCVRN, SLC6A6, TBP, TNFRSF11A, TTPA, UGDH, WDR7, XK
